Gene list: tag
Species: Homo sapiens
Database: Harmonizome dataset GeneRIF Biological Term Annotations
Set type: biological term
Association: gene-biological term associations from literature-supported statements describing functions of genes
Measurement: association by literature curation

Genes (107):
- GCG (glucagon)
- FLT1 (fms related receptor tyrosine kinase 1)
- ICAM1 (intercellular adhesion molecule 1)
- FOS (Fos proto-oncogene, AP-1 transcription factor subunit)
- PROKR1 (prokineticin receptor 1)
- SLC6A4 (solute carrier family 6 member 4)
- LMNA (lamin A/C)
- SLC30A8 (solute carrier family 30 member 8)
- STK11 (serine/threonine kinase 11)
- POU5F1 (POU class 5 homeobox 1)
- NOD2 (nucleotide binding oligomerization domain containing 2)
- GJA1 (gap junction protein alpha 1)
- DRD1 (dopamine receptor D1)
- CCDC122 (coiled-coil domain containing 122)
- EDN1 (endothelin 1)
- CD36 (CD36 molecule (CD36 blood group))
- GSTZ1 (glutathione S-transferase zeta 1)
- MCPH1 (microcephalin 1)
- FCRL5 (Fc receptor like 5)
- EIF4E (eukaryotic translation initiation factor 4E)
- IRS1 (insulin receptor substrate 1)
- RETN (resistin)
- NLRP2 (NLR family pyrin domain containing 2)
- DGAT1 (diacylglycerol O-acyltransferase 1)
- LIN28B (lin-28 RNA binding posttranscriptional regulator B)
- AVPR2 (arginine vasopressin receptor 2)
- BMP6 (bone morphogenetic protein 6)
- TICAM2 (TIR domain containing adaptor molecule 2)
- KLF5 (KLF transcription factor 5)
- HMGB1 (high mobility group box 1)
- PTGER3 (prostaglandin E receptor 3)
- BSPH1 (binder of sperm protein homolog 1)
- PLIN5 (perilipin 5)
- SMC2 (structural maintenance of chromosomes 2)
- HUS1 (HUS1 checkpoint clamp component)
- CNTN2 (contactin 2)
- CLPX (caseinolytic mitochondrial matrix peptidase chaperone subunit X)
- SLC30A10 (solute carrier family 30 member 10)
- PNPLA3 (patatin like domain 3, 1-acylglycerol-3-phosphate O-acyltransferase)
- DRD4 (dopamine receptor D4)
- SLC27A1 (solute carrier family 27 member 1)
- TNFRSF11A (TNF receptor superfamily member 11a)
- OPRK1 (opioid receptor kappa 1)
- PPARG (peroxisome proliferator activated receptor gamma)
- PLA2G6 (phospholipase A2 group VI)
- TNF (tumor necrosis factor)
- CD28 (CD28 molecule)
- CTNNB1 (catenin beta 1)
- PDYN (prodynorphin)
- LRP2 (LDL receptor related protein 2)
- VDAC1 (voltage dependent anion channel 1)
- TLR4 (toll like receptor 4)
- BAG3 (BAG cochaperone 3)
- PRKCA (protein kinase C alpha)
- LACC1 (laccase domain multifunctional purine nucleosidase 1)
- F5 (coagulation factor V)
- IL2RA (interleukin 2 receptor subunit alpha)
- GJC1 (gap junction protein gamma 1)
- RYR3 (ryanodine receptor 3)
- IL6 (interleukin 6)
- SMAD4 (SMAD family member 4)
- DRD2 (dopamine receptor D2)
- CNR1 (cannabinoid receptor 1)
- IL18 (interleukin 18)
- JUN (Jun proto-oncogene, AP-1 transcription factor subunit)
- PNPLA2 (patatin like domain 2, triacylglycerol lipase)
- RAD9A (RAD9 checkpoint clamp component A)
- BDNF (brain derived neurotrophic factor)
- COMT (catechol-O-methyltransferase)
- RAC1 (Rac family small GTPase 1)
- CDH23 (cadherin related 23)
- PNPLA4 (patatin like domain 4, phospholipase and triacylglycerol lipase)
- FCGR2C (Fc gamma receptor IIc (gene/pseudogene))
- BLID (BH3-like motif containing, cell death inducer)
- NOS1AP (nitric oxide synthase 1 adaptor protein)
- IRAK4 (interleukin 1 receptor associated kinase 4)
- BTK (Bruton tyrosine kinase)
- GJA5 (gap junction protein alpha 5)
- PTPN12 (protein tyrosine phosphatase non-receptor type 12)
- CYP11B1 (cytochrome P450 family 11 subfamily B member 1)
- PTGS2 (prostaglandin-endoperoxide synthase 2)
- TF (transferrin)
- NAGPA (N-acetylglucosamine-1-phosphodiester alpha-N-acetylglucosaminidase)
- PROKR2 (prokineticin receptor 2)
- CIITA (class II major histocompatibility complex transactivator)
- HMOX1 (heme oxygenase 1)
- MIR100HG (mir-100-let-7a-2-mir-125b-1 cluster host gene)
- NTRK2 (neurotrophic receptor tyrosine kinase 2)
- HMGCR (3-hydroxy-3-methylglutaryl-CoA reductase)
- RIGI (RNA sensor RIG-I)
- TP53 (tumor protein p53)
- HPN (hepsin)
- RAD1 (RAD1 checkpoint DNA exonuclease)
- NOCT (nocturnin)
- DRD3 (dopamine receptor D3)
- KIAA1217 (KIAA1217)
- SOD1 (superoxide dismutase 1)
- IFNG (interferon gamma)
- DCN (decorin)
- DGAT2 (diacylglycerol O-acyltransferase 2)
- DRD5 (dopamine receptor D5)
- CYP17A1 (cytochrome P450 family 17 subfamily A member 1)
- IRF3 (interferon regulatory factor 3)
- P2RY2 (purinergic receptor P2Y2)
- CCL2 (C-C motif chemokine ligand 2)
- GABBR1 (gamma-aminobutyric acid type B receptor subunit 1)
- CAT (catalase)
